Organism: Caenorhabditis elegans
Source: WormEnrichr library Phenotypes WormBase 2018
Set type: genes associated with a phenotype

Genes (39):
- nhr-102 (Nuclear Hormone Receptor family)
- skn-1 (BZIP domain-containing protein;Protein skinhead-1)
- unc-29 (Acetylcholine receptor subunit beta-type unc-29)
- clec-178 (C-type lectin domain-containing protein)
- nhr-8 (Nuclear hormone receptor family member nhr-8)
- atl-1 (Serine/threonine-protein kinase ATR;non-specific serine/threonine protein kinase)
- bus-17 (Hexosyltransferase)
- T19A6.1 (PQ-loop repeat-containing protein 1)
- lin-4 (ncRNA)
- uvs-1 (UV-stimulated scaffold protein A homolog)
- sng-1 (Synaptogyrin homolog 1)
- srf-10
- unc-49 (Gamma-aminobutyric acid receptor subunit beta;Neur_chan_memb domain-containing protein;Neurotransmitter-gated ion-channel ligand-binding domain-containing protein;Neurotransmitter-gated ion-channel transmembrane domain-containing protein;uncharacterized protein)
- srf-3 (UDP-galactose/UDP-N-acetylglucosamine transporter srf-3)
- tdp-1 (Tar DNA-binding protein homolog 1)
- 21ur-8828 (ncRNA)
- snb-1 (Synaptobrevin-1)
- sdhd-1 (Putative succinate dehydrogenase)
- glf-1 (Amine oxidase domain-containing protein)
- tph-1 (Biopterin-dependent aromatic amino acid hydroxylase family profile domain-containing protein)
- 21ur-15611 (ncRNA)
- mig-2 (Ras-related C3 botulinum toxin substrate 1;Signal recognition particle protein)
- slo-1 (BK channel;Calcium-activated potassium channel slo-1)
- acs-3 (Long-chain-fatty-acid--CoA ligase)
- ZK1290.18 (ncRNA)
- bus-8
- dat-1 (Sodium-dependent dopamine transporter)
- nhr-66 (Nuclear hormone receptor family member nhr-66)
- unc-25 (Glutamate decarboxylase;Glutamate decarboxylase 1)
- bus-8A (Ovule protein)
- nhr-273 (Nuclear Hormone Receptor family)
- 21ur-14273 (ncRNA)
- ser-5 (G-protein coupled receptors family 1 profile domain-containing protein)
- pgp-3 (Multidrug resistance protein pgp-3)
- sdhb-1 (Succinate dehydrogenase)
- bus-18 (Lysophosphatidylinositol acyltransferase 10)
- mev-1 (Succinate dehydrogenase cytochrome b560 subunit, mitochondrial)
- bus-16
- csa-1 (WD_REPEATS_REGION domain-containing protein)

Set: drug hypersensitive WBPhenotype:0000010
